alpha-1,4-glucosidase activity (GO:0004558)
Homo sapiens, miEAA, GO Annotations indirect mature

microRNAs (18):
- hsa-miR-1203
- hsa-miR-20b-3p
- hsa-miR-2114-5p
- hsa-miR-26b-5p
- hsa-miR-32-5p
- hsa-miR-3929
- hsa-miR-4478
- hsa-miR-4750-5p
- hsa-miR-485-5p
- hsa-miR-5588-3p
- hsa-miR-5690
- hsa-miR-6499-5p
- hsa-miR-665
- hsa-miR-6720-3p
- hsa-miR-6884-5p
- hsa-miR-7977
- hsa-miR-92a-3p
- hsa-miR-92b-3p
